# phospholipid biosynthetic process

Organism: Candidozyma auris
Source: Gene Ontology annotations
Aspect: biological process
Evidence codes: IEA electronic annotation

The chemical reactions and pathways resulting in the formation of a phospholipid, a lipid containing phosphoric acid as a mono- or diester.

Genes annotated directly: acts upstream of or within, IEA (16):
B9J08_001036 B9J08_001267 B9J08_002762 B9J08_003240 B9J08_003959 B9J08_004295 B9J08_005224 B9J08_005295 CJI97_001056 CJI97_001339 CJI97_002817 CJI97_003315 CJI97_004063 CJI97_004358 CJI97_005306 CJI97_005379

Further genes annotated to more specific terms (26):
- B9J08_004004
- B9J08_003885
- CJI97_003978
- B9J08_003765
- B9J08_003971
- CJI97_002109
- CJI97_000894
- B9J08_000474
- CJI97_000738
- B9J08_001798
- CJI97_004139
- B9J08_002308
- B9J08_003111
- CJI97_002506
- CJI97_004393
- CJI97_005404
- CJI97_004291
- CJI97_001193
- B9J08_001266
- CJI97_001207
- CJI97_001925
- B9J08_001039
- CJI97_002459
- CJI97_003441
- HMG1 (hydroxymethylglutaryl-CoA reductase (NADPH) HMG1)
- CJI97_005116

Identifier: GO:0008654
Synonyms: phospholipid anabolism; phospholipid biosynthesis; phospholipid formation; phospholipid synthesis
Parent terms: is a phospholipid metabolic process; is a lipid biosynthetic process; is a organophosphate biosynthetic process
Child terms with annotated genes: isopentenyl diphosphate biosynthetic process (2); glycerophospholipid biosynthetic process (27); mannosyl-inositol phosphorylceramide biosynthetic process (1)
